Posterior Embryotoxon
Homo sapiens, Harmonizome dataset DisGeNET Gene-Disease Associations

A posterior embryotoxon is the presence of a prominent and anteriorly displaced line of Schwalbe. (Human Phenotype Ontology, HP_0000627)

Link: https://www.disgenet.org/browser/0/1/0/C0546967
Set type: disease
Association: gene-disease associations curated from genetic association studies
Measurement: genetic association by data aggregation from genome-wide association and other genetic association studies

Genes (44):
PIK3R1, PEX11B, PAX6, PEX10, CLIP2, PITX2, RFC2, YAP1, PEX16, JAG1, UFD1, PEX6, ARVCF, PEX1, GTF2I, DGCR8, PEX12, DGCR2, GTF2IRD1, HCCS, DGCR6, PEX3, PEX19, PEX26, NDUFB11,
SEC24C, BAZ1B, COMT, FOXC1, RREB1, PEX2, HIRA, GP1BB, TBL2, JMJD1C, COX7B, PEX13, LIMK1, PEX14, NOTCH2, PEX5, ELN, ESS2, TBX1
